Transmembrane protease serine 6 (TMPRSS6)
Therapeutic Target Database, literature-reported target

Gene: TMPRSS6
Synonyms: Matriptase-2
EC number: EC 3.4.21.-
Function: Serine protease which hydrolyzes a range of proteins including type I collagen, fibronectin and fibrinogen. Can also activate urokinase-type plasminogen activator with low efficiency. May play a specialized role in matrix remodeling processes in liver. Through the cleavage of HJV, a regulator of the expression of the iron absorption-regulating hormone hepicidin/HAMP, plays a role in iron homeostasis.

Drugs by highest clinical status
Investigative: Inhibitor 1 [Colombo et al., 2012] (inhibitor)
